# septin ring

Organism: Caenorhabditis elegans
Source: Gene Ontology annotations
Aspect: cellular component
Evidence codes: IBA biological aspect of ancestor

A tight ring-shaped structure that forms in the division plane at the site of cytokinesis; composed of members of the conserved family of filament-forming proteins called septins as well as septin-associated proteins. This type of septin structure is observed at the bud neck of budding fungal cells, at the site of cell division in animal cells, at the junction between the mother cell and a pseudohyphal projection, and also within hyphae of filamentous fungi at sites where a septum will form.

Genes annotated directly (3):
- C18B2.5 (G domain-containing protein): is active in, IBA
- unc-61 (Septin;Septin-type G domain-containing protein): is active in, IBA
- unc-59 (Septin): is active in, IBA

Identifier: GO:0005940
Parent terms: is a septin cytoskeleton; part of cytoskeleton; part of cell cortex
